Gene list: PMC9882319-media-20.csv--tonsil Down Genes 116
Species: Homo sapiens
Database: Enrichr library Rummagene signatures
Study: PMC9882319
Set type: gene sets mined from supplementary tables of open-access papers
Resource: https://rummagene.com/

Labelled down (106):
ABCA12, ACKR4, ACSF2, ANKRD29, APBB1, B2M, C1QTNF6, CCDC8, CMPK2, CMYA5, CRISPLD2, DDX60, DNER, EIF2AK2, ESR1, GAL3ST4, GALNT6, GATA3, HELZ2, HERC6, HOXA1, HOXA10, HOXA3, HOXA4, HOXA7,
HOXC10, HOXC11, HOXC13, HOXC6, HOXC8, HOXC9, HSD11B2, IFI44, IFI44L, IFIH1, IFIT1, IFIT1B, IFIT3, IFNK, IGFL2, IGFL3, IGFL4, IRX2, IRX3, IRX4, IRX5, ISG15, ISL1, KCTD17, KLHDC7B,
KRT10, LAMP3, MGST1, MME, MOCS1, MSX2, MX1, MX2, NDRG4, NID1, NLRC5, NSG1, NWD2, OAS1, OAS2, OAS3, OASL, OSR2, OTULINL, PARP12, PARP9, PHACTR3, PLA2G4F, PPM1K, QPRT,
RARRES1, RIGI, RSAD2, SAMD9L, SAMHD1, SCARB1, SCNN1G, SERPINB3, SERPINB4, SERPING1, SH2D1B, SKAP2, SLAMF7, SLC39A8, SP100, SRGAP2, STAT1, SYNE1, THBS2, THRB, UBE2L6, USP18, USP41P, UST, VILL,
ZNF107, ZNF208, ZNF729, ZNF91, ZNF99, ZPLD1
